# ansulate commissure

Organism: Danio rerio
Source: ZFIN single-gene phenotypes, by affected structure or process
Aspect: zebrafish anatomy

Brainstem commissure located immediately rostral to the interpeduncular nucleus. Many fibers in the tecto-bulbar tract cross the midline through the ansulate commissure. Referred to as the ventral tegmental commissure at embryonic stages, and is the only commissure to change names during development. From Neuroanatomy of the Zebrafish Brain.

Genes whose perturbation gives this phenotype (2):
- pink1 (PTEN induced kinase 1): (aplastic) AB + MO1-pink1 + MO2-pink1 ZDB-PUB-080826-16
- pax2a (paired box 2a): (decreased size) pax2a<ty22b/ty22b> ZDB-PUB-970210-15

Identifier: ZFA:0000618
Synonyms: Cans; commissura ansulata; ventral tegmental commissure
Parent terms: is a brainstem and spinal white matter
